Organism: Rattus norvegicus
Source: miEAA, miRBase Seed family mature

microRNAs (1):
- rno-miR-1249

microRNA set: CGCCCUU
